# heart trabecula formation

Organism: Rattus norvegicus
Source: Gene Ontology annotations
Aspect: biological process
Evidence codes: IBA biological aspect of ancestor; IEA electronic annotation; ISO sequence orthology

The process of creating a trabecula in the heart. A trabecula is a tissue element in the form of a small beam, strut or rod.

Genes annotated directly (3):
- Bmp10 (bone morphogenetic protein 10): involved in, IEA; ISO
- Adgrg6 (adhesion G protein-coupled receptor G6): involved in, IBA; ISO
- Hey2 (hes-related family bHLH transcription factor with YRPW motif 2): involved in, IEA; ISO

Genes annotated directly: acts upstream of or within, ISO (7):
Adamts1, Cav3, Egln1, Nkx2-5, Ovol2, Smarca4, Srf

Genes annotated directly: involved in, ISO (5):
- Fhl2 (four and a half LIM domains 2)
- Rbp4 (retinol binding protein 4)
- Tek (TEK receptor tyrosine kinase)
- Fkbp1a (FKBP prolyl isomerase 1A)
- Tgfbr3 (transforming growth factor beta receptor 3)

Identifier: GO:0060347
Synonyms: cardiac trabecula formation; cardiac trabeculation; heart trabeculation
Parent terms: is a trabecula formation; part of cardiac chamber morphogenesis; part of heart trabecula morphogenesis
